methyl-CpNpG binding
Homo sapiens, Gene Ontology annotations

Binding to a methylated cytosine/unspecified/guanine trinucleotide.

Identifier: GO:0010428
Parent terms: is a nucleotide binding
Aspect: molecular function
Evidence codes: IDA direct assay

Genes annotated directly (1):
- ZBTB4 (zinc finger and BTB domain containing 4): enables, IDA PMID:20403812
